Organism: Canis lupus familiaris
Source: Gene Ontology annotations
Aspect: molecular function
Evidence codes: IBA biological aspect of ancestor; IEA electronic annotation

Genes annotated directly (2):
- NMT2 (N-myristoyltransferase 2): enables, IEA; IBA
- NMT1 (N-myristoyltransferase 1): enables, IEA; IBA

GO term: glycylpeptide N-tetradecanoyltransferase activity
Catalysis of the reaction: tetradecanoyl-CoA + glycyl-peptide = CoA + N-tetradecanoylglycyl-peptide.
Identifier: GO:0004379
Synonyms: N-myristoyltransferase activity
Parent terms: is a myristoyltransferase activity
